CHROMOSOME, CENTROMERIC REGION
Homo sapiens, Enrichr library COMPARTMENTS Curated 2025

Set type: proteins located in a subcellular compartment
Resource: https://compartments.jensenlab.org/Search

Genes (179):
ACTL6A, ACTL6B, ANAPC16, ARID2, ATRX, AURKA, AURKB, AURKC, BAZ1A, BAZ1B, BIRC5, BOD1, BRD7, BUB1, BUB1B, BUB3, CBX1, CBX3, CBX5, CCNB1, CDC20, CDCA5, CDCA8, CDT1, CENPA,
CENPB, CENPC, CENPE, CENPF, CENPH, CENPI, CENPK, CENPL, CENPM, CENPN, CENPO, CENPP, CENPQ, CENPS-CORT, CENPT, CENPU, CENPV, CENPW, CENPX, CHAMP1, CHMP1A, CHMP1B, CHMP2A, CHMP2B, CHMP4B,
CHMP4C, CHMP5, CHMP6, CHMP7, CHRAC1, CKAP5, CLASP1, CLIP1, CTCF, DAPK3, DAXX, DCTN1, DCTN2, DSCC1, DSN1, DYNC1I1, DYNC1LI1, DYNLL1, FBXO28, FBXW11, FLYWCH1, GPATCH11, H2AC4, H2BC11, H4C15,
HELLS, HJURP, HNRNPU, HSF1, IKZF1, INCENP, ITGB3BP, KANSL1, KAT5, KIF22, KIF2C, KMT5C, KNL1, KNSTRN, KNTC1, LRWD1, LUZP1, MACROH2A1, MAD1L1, MAD2L1, MEAF6, MEIKIN, MIS12, MIS18A, MIS18BP1,
MTBP, MTCL1, NCAPD2, NCAPD3, NDC80, NDE1, NDEL1, NEK2, NOAZFP, NUF2, OIP5, PAFAH1B1, PBRM1, PDS5A, PDS5B, PHF10, PHF2, PINX1, PLK1, PLK2, PLK3, PMEPA1, PMF1-BGLAP, POLE3, POTEF,
PPP1R12A, PPP2R1A, PPP2R5C, PROC, PRP4K, PSEN1, PSEN2, RAD21, RASSF2, RCC2, RNF103-CHMP3, SGO1, SGO2, SIRT6, SKA1, SKA2, SKA3, SMARCA4, SMARCA5, SMARCB1, SMARCC1, SMARCC2, SMARCD1, SMARCD2, SMARCE1,
SMC1A, SMC3, SNAI1, SPAG5, SPC24, SPC25, SPDL1, SPOUT1, SS18L1, STAG2, SUGT1, SUMO2, SUV39H1, SYCP2, SYCP2L, SYCP3, TEX14, TPR, TRAPPC12, TTK, UHRF2, WAPL, XPO1, ZNF207, ZNF276,
ZNF618, ZW10, ZWILCH, ZWINT
